Organism: Homo sapiens
Source: Enrichr library Orphanet Augmented 2021
Set type: genes associated with a disease
Resource: http://www.orphadata.org/

Genes (101):
- OTULINL (OTU deubiquitinase with linear linkage specificity like)
- PTPRO (protein tyrosine phosphatase receptor type O)
- CTSG (cathepsin G)
- CA7 (carbonic anhydrase 7)
- NXF3 (nuclear RNA export factor 3)
- MEP1A (meprin A subunit alpha)
- SMIM24 (small integral membrane protein 24)
- RNF186 (ring finger protein 186)
- HES6 (hes family bHLH transcription factor 6)
- CCDC182 (coiled-coil domain containing 182)
- APOBEC1 (apolipoprotein B mRNA editing enzyme catalytic subunit 1)
- ISX (intestine specific homeobox)
- KLK1 (kallikrein 1)
- MTND2P15 (MT-ND2 pseudogene 15)
- GPR35 (G protein-coupled receptor 35)
- MYO1A (myosin IA)
- CRYBB1 (crystallin beta B1)
- GUCA2B (guanylate cyclase activator 2B)
- REG1A (regenerating family member 1 alpha)
- DEFA6 (defensin alpha 6)
- COL23A1 (collagen type XXIII alpha 1 chain)
- TIFAB (TIFA inhibitor)
- CHCT1 (CHD1 helical C-terminal domain containing 1)
- PHGR1 (proline, histidine and glycine rich 1)
- BTBD17 (BTB domain containing 17)
- MLN (motilin)
- SOWAHD (sosondowah ankyrin repeat domain family member D)
- DEFA5 (defensin alpha 5)
- GUCA2A (guanylate cyclase activator 2A)
- INSM1 (INSM transcriptional repressor 1)
- ACY3 (aminoacylase 3)
- DCANP1 (dendritic cell associated nuclear protein 1)
- AQP12B (aquaporin 12B)
- KNOP1P1 (lysine rich nucleolar protein 1 pseudogene 1)
- SIGLEC12 (sialic acid binding Ig like lectin 12)
- AC055876
- MT1G (metallothionein 1G)
- SOX14 (SRY-box transcription factor 14)
- TBX10 (T-box transcription factor 10)
- OCSTAMP (osteoclast stimulatory transmembrane protein)
- AC008746
- CEACAM18 (CEA cell adhesion molecule 18)
- HES3 (hes family bHLH transcription factor 3)
- REG4 (regenerating family member 4)
- HAPLN4 (hyaluronan and proteoglycan link protein 4)
- NR1I2 (nuclear receptor subfamily 1 group I member 2)
- CLRN3 (clarin 3)
- LTC4S (leukotriene C4 synthase)
- KCNK16 (potassium two pore domain channel subfamily K member 16)
- KIRREL2 (kirre like nephrin family adhesion molecule 2)
- MTND1P20 (MT-ND1 pseudogene 20)
- CHGA (chromogranin A)
- SCUBE1 (signal peptide, CUB domain and EGF like domain containing 1)
- CCL24 (C-C motif chemokine ligand 24)
- PRSS57 (serine protease 57)
- ADGRG5 (adhesion G protein-coupled receptor G5)
- GCG (glucagon)
- AZU1 (azurocidin 1)
- IRF8 (interferon regulatory factor 8)
- NEUROG3 (neurogenin 3)
- TMIGD1 (transmembrane and immunoglobulin domain containing 1)
- HMX2 (H6 family homeobox 2)
- MTCO1P23 (MT-CO1 pseudogene 23)
- CCL25 (C-C motif chemokine ligand 25)
- IHH (Indian hedgehog signaling molecule)
- MFNG (MFNG O-fucosylpeptide 3-beta-N-acetylglucosaminyltransferase)
- ADAMDEC1 (ADAM like decysin 1)
- URAD (ureidoimidazoline (2-oxo-4-hydroxy-4-carboxy-5-) decarboxylase)
- RETNLB (resistin like beta)
- FCAMR (Fc alpha and mu receptor)
- DBX1 (developing brain homeobox 1)
- RAB33A (RAB33A, member RAS oncogene family)
- AQP12A (aquaporin 12A)
- ASCL2 (achaete-scute family bHLH transcription factor 2)
- SI (sucrase-isomaltase)
- FEV (FEV transcription factor, ETS family member)
- CCL23 (C-C motif chemokine ligand 23)
- CLCA1 (chloride channel accessory 1)
- SST (somatostatin)
- REG3A (regenerating family member 3 alpha)
- ATOH1 (atonal bHLH transcription factor 1)
- AOC1 (amine oxidase copper containing 1)
- TMEM150B (transmembrane protein 150B)
- B3GNT7 (UDP-GlcNAc:betaGal beta-1,3-N-acetylglucosaminyltransferase 7)
- CDX2 (caudal type homeobox 2)
- CDX1 (caudal type homeobox 1)
- GPR142 (G protein-coupled receptor 142)
- PAX4 (paired box 4)
- GPA33 (glycoprotein A33)
- UTF1 (undifferentiated embryonic cell transcription factor 1)
- PRTN3 (proteinase 3)
- NEUROG1 (neurogenin 1)
- GRB2 (growth factor receptor bound protein 2)
- TPSG1 (tryptase gamma 1)
- PYY (peptide YY)
- FCER2 (Fc epsilon receptor II)
- OLIG3 (oligodendrocyte transcription factor 3)
- ITLN2 (intelectin 2)
- ELANE (elastase, neutrophil expressed)
- LAMP5 (lysosome associated membrane protein 5)
- PRELID2P1 (PRELI domain containing 2 pseudogene 1)

Set: Enteric anendocrinosis ORPHA:83620
